SMIM30 (Homo sapiens): relations recorded in curated interaction databases

SMIM30 interacts with DDX39A (BioGRID) [PMID 32393512]; ERRFI1 (BioGRID) [PMID 20351267].